L-asparagine import across plasma membrane
Homo sapiens, Gene Ontology annotations

The directed movement of L-asparagine from outside of a cell, across the plasma membrane and into the cytosol.

Identifier: GO:1903811
Synonyms: L-asparagine import into cell
Parent terms: is a asparagine transport; is a amino acid import across plasma membrane; is a L-alpha-amino acid transmembrane transport; is a asparagine transmembrane transport
Aspect: biological process
Evidence codes: IEA electronic annotation; ISS sequence or structural similarity

Genes annotated directly (1):
- SLC38A3 (solute carrier family 38 member 3): involved in, ISS; IEA
